Set: regulation of acute inflammatory response
Species: Homo sapiens
Database: Harmonizome dataset GO Biological Process Annotations 2015
Description: Any process that modulates the frequency, rate, or extent of an acute inflammatory response. (Gene Ontology, GO_0002673)
Link: http://amigo.geneontology.org/amigo/term/GO:0002673
Set type: biological process

Genes (62):
A2M, ADAM8, ADCYAP1, ADORA1, APCS, ASH1L, C1QBP, C2, C3, C4BPA, C4BPB, C5, C6, C7, C8A, C8B, C8G, C9, CCR7, CD46, CD55, CD59, CFB, CFH, CFI,
CFP, CNR1, CR1, CREB3L3, EDNRB, F12, FCER1A, FCER1G, FFAR2, FFAR3, GSTP1, IL1B, IL20RB, IL4, IL6, IL6ST, INS, KLKB1, NLRP3, NPY5R, OSM, OSMR, PIK3CG, PPARG, PROS1,
PTGER3, PTGS2, RHBDD3, SELENOS, SERPING1, SUSD4, TAC1, TNF, TNFRSF11A, TNFSF11, VTN, ZP3
